# HLF (HLF transcription factor, PAR bZIP family member)

Organism: Homo sapiens
Source: ChEA3 tissue library, pancreas
Content: genes co-expressed with the factor in samples of this tissue

Co-expressed genes (300):
RP3-403A15.5, TMOD1, LINGO4, UBE2D3, NR1D2, USP2, ZNF639, TOX, MAP3K2, ARPP19, BRAF, RORC, FAM135B, PDZD8, SLC23A2, TEF, KCTD18, CRY2, PER3, CPEB4, LONRF2, CLGN, SULT4A1, DCAF16, SEC24D,
PP2D1, CIPC, IDS, CAND2, FBXO25, KCND3, BPNT2, SAR1B, LHFPL4, FUT5, BSN, CIART, MPP2, UBL3, ATOSA, CDS2, PER2, LMO2, RAB21, PCDHB16, WDR37, STXBP5L, FAM167A, RORA, RAB39B,
SAMD8, PCM1, GPRASP1, NAT16, FMN2, SETBP1, TMEM132D, MOAP1, RP11-382A20.3, USP30, ARMCX4, PCDHB4, FRS2, PTBP2, FOXJ3, CYLD, MEF2A, RCAN3, MTMR3, TMX4, ZNF555, DCAF10, ATMIN, DGKE, GPRIN1,
SEC22C, BLTP3B, KLF11, ABCG1, SOWAHA, WAC, ICA1L, RNF150, RAPH1, LRRC4, CPEB3, CCDC149, GDAP1, TSHZ1, CRTC3, CAPN7, MCPH1, RCAN2, RPS6KA3, LZTFL1, ZNF275, ELL2, SGCE, CIRBP, NIM1K,
RP1-131F15.2, DCAF4L1, DDX24, RASGEF1B, EPB41L3, ZNF800, RUNDC3A, TMEM178B, TGFBRAP1, CERKL, ATP6V0A1, RAB22A, LRRC37B, PLEKHA1, ZC3H12C, PSMD6, SERINC1, AKAP6, UBR3, ENPP2, TUNAR, SYT11, GPRASP3, AVPR1B, PAK6,
NUTM2E, EPM2AIP1, ANKH, DSCAM, MFSD6, DPP8, ZFP28, RRAGD, BRAP, C2orf69, LRP2BP, NFASC, PPM1L, MACO1, RGS7, MID2, DYNC1I1, AMER3, USP38, TSPYL2, MSI2, HAPSTR1, TBC1D15, GOLM2, AC010980.2,
CRMP1, PRDM4, GPRIN3, ZNF398, TMEM167B, EAF1, EPC2, MAGI2, MARK1, APC, CYB5D1, ZRANB1, PNMA2, PCDHB7, GGA2, RICTOR, IQSEC3, PCDHB12, SIAH1, SGSM1, VWA7, KCNAB1, SECISBP2L, SARAF, PELI2,
ARFGEF3, THAP5, GPRASP2, RGPD6, ARHGAP44, VEZF1, STX12, DENND6A, ECPAS, WBP11, TAPT1, BTBD3, HS6ST3, CPLX2, BAG5, PRXL2C, TMEM200A, TCEAL2, ARHGEF12, RNF6, SEPTIN3, PEG3, MIGA1, CAMK2N2, UBE2QL1,
GOLGA5, RNF180, ZNF655, CRY1, THUMPD3, BCL9, PLEKHM3, GNAI1, HMGCLL1, KIAA0408, AFTPH, UBXN10, ZCCHC14, C9orf72, MTUS2, ZCCHC18, GABRB3, TERF2IP, ELAPOR1, LL22NC03-80A10.11, AC005588.2, HIPK1, LATS1, DNAJB14, ZNF483,
RGS22, TMF1, ZNF746, TSNAX, ZNF507, ZNF134, TMED8, FBXO36, PBX3, MAP2, ACP3, SCAMP5, FAM171B, SIK3, TNKS, SCG3, CACNB2, SLC71A1, STXBP1, MYO3A, ZNF24, SAMD5, KIF5A, SLC35F4, EFCC1,
IPPK, HCN4, MAPK10, XKR7, TTC8, NR3C2, ZC3H14, ZNF433, FGF12, ZNF280B, DOP1A, CACNA1D, RNF103, DOCK3, RIMS2, EPC1, ZMIZ1, SPIRE1, XRN1, TMEM106B, ZNF25, GAB2, ARCN1, PPP1R3F, RNMT,
FOXO1, DDHD2, SNAP25, SYP, NUDT3, PALS2, SOX5, VAMP2, GNPDA2, ATG2B, ANKRD6, JMJD1C, UBE2J1, CDK5R2, PGR, CIR1P2, SH3GLB1, SLC10A5, MAP1B, RUFY3, BCLAF1, CAMKK1, ZBTB21, BLTP1, SYT5
